Organism: Mus musculus
Source: CellMarker 2.0
Tissue: Fetal liver
Condition: normal

Marker genes (3):
- Itgb2 (integrin beta 2): experiment (PMID 32690901)
- Itgb3 (integrin beta 3): experiment (PMID 32690901)
- Itgb4 (integrin beta 4): experiment (PMID 32690901)

Cell type: Vascular endothelial cell, Fetal liver
Cell Ontology: CL:0000115
Papers: Comparative analysis of cell lineage differentiation during hepatogenesis in humans and mice at the single-cell transcriptome level. Cell research 2020 (PMID 32690901)
